decreased liver free fatty acids level
Mus musculus, Mouse Genome Informatics, Mammalian Phenotype annotations of single-gene genotypes

reduced liver concentration of the fatty acids which occur in plasma as a result of lipolysis in adipose tissue or when plasma triacyglycerols are taken into tissues

Identifier: MP:0010360
Synonyms: decreased hepatic free fatty acids level; decreased liver free fatty acid level; reduced hepatic free fatty acids level; reduced liver free fatty acids level
Parent terms: is a abnormal liver morphology; is a decreased fatty acids level; is a abnormal free fatty acids level

Genes whose perturbation gives this phenotype (8):
- Fads3 (fatty acid desaturase 3): Fads3<tm1a(KOMP)Wtsi>/Fads3<tm1a(KOMP)Wtsi> PMID:28838557
- Plin5 (perilipin 5): Plin5<tm1Tosu>/Plin5<tm1Tosu> PMID:22532565
- Cd36 (CD36 molecule): Cd36<tm1Mfe>/Cd36<tm1Mfe> PMID:18242221
- Dennd5b (DENN domain containing 5B): Dennd5b<em1Smgo>/Dennd5b<em1Smgo> PMID:30837651
- Tnf (tumor necrosis factor): Tnf<tm2Jods>/Tnf<tm2Jods> PMID:16406654
- Sra1 (steroid receptor RNA activator 1): Sra1<tm1a(EUCOMM)Hmgu>/Sra1<tm1a(EUCOMM)Hmgu> PMID:24675075
- Iigp1c (interferon inducible GTPase 1C): Iigp1c<em1Btlr>/Iigp1c<em1Btlr> PMID:35842425
- Arv1 (ARV1 homolog, fatty acid homeostasis modulator): Arv1<tm1.2Geno>/Arv1<tm1.2Geno> PMID:29491146
